# S-adenosyl-L-methionine transmembrane transporter activity

Organism: Mus musculus
Source: Gene Ontology annotations
Aspect: molecular function
Evidence codes: IBA biological aspect of ancestor; IEA electronic annotation; ISO sequence orthology; ISS sequence or structural similarity

Enables the transfer of S-adenosylmethionine from one side of a membrane to the other. S-adenosylmethionine is S-(5'-adenosyl)-L-methionine, an important intermediate in one-carbon metabolism.

Genes annotated directly (1):
- Slc25a26 (solute carrier family 25 (mitochondrial carrier, phosphate carrier), member 26): enables, ISS; IBA; IEA; ISO

Identifier: GO:0000095
Synonyms: S-adenosyl methionine permease activity; S-adenosyl methionine transporter activity; S-adenosylmethionine permease activity; S-adenosylmethionine transmembrane transporter activity; SAM transmembrane transporter activity
Parent terms: is a sulfur compound transmembrane transporter activity
Child terms with annotated genes: S-adenosyl-L-methionine:S-adenosyl-L-homocysteine antiporter activity (1)
